microRNA set: Glucuronidation
Species: Homo sapiens
Database: miEAA, miRPathDB Reactome mature

microRNAs (2):
hsa-miR-216b-5p hsa-miR-376c-3p
